# Insulin signalling in human adipocytes (diabetic condition)

Organism: Homo sapiens
Source: miEAA, miRPathDB WikiPathways mature

microRNAs (7):
hsa-miR-144-3p, hsa-miR-744-5p, hsa-miR-200c-3p, hsa-miR-99a-5p, hsa-miR-15b-5p, hsa-miR-126-3p, hsa-miR-145-5p
